Organism: Homo sapiens
Source: Harmonizome dataset HPO Gene-Disease Associations
Set type: phenotype
Association: gene-phenotype associations by mapping disease genes to disease phenotypes
Measurement: association by data aggregation

Genes (95):
- ABCA12 (ATP binding cassette subfamily A member 12)
- ADA (adenosine deaminase)
- ALOX12B (arachidonate 12-lipoxygenase, 12R type)
- ALX1 (ALX homeobox 1)
- ANKRD11 (ankyrin repeat domain 11)
- ANTXR1 (ANTXR cell adhesion molecule 1)
- APCDD1 (APC down-regulated 1)
- BANF1 (barrier to autointegration nuclear assembly factor 1)
- BCS1L (BCS1 ubiquinol-cytochrome c reductase complex chaperone)
- BRAF (B-Raf proto-oncogene, serine/threonine kinase)
- CDH3 (cadherin 3)
- CHD7 (chromodomain helicase DNA binding protein 7)
- CHST3 (carbohydrate sulfotransferase 3)
- CLDN1 (claudin 1)
- COL11A1 (collagen type XI alpha 1 chain)
- COL3A1 (collagen type III alpha 1 chain)
- CYP4F22 (cytochrome P450 family 4 subfamily F member 22)
- DCLRE1C (DNA cross-link repair 1C)
- DOLK (dolichol kinase)
- DSC3 (desmocollin 3)
- DSG4 (desmoglein 4)
- DSP (desmoplakin)
- EBP (EBP cholestenol delta-isomerase)
- EDA (ectodysplasin A)
- EDA2R (ectodysplasin A2 receptor)
- EDAR (ectodysplasin A receptor)
- EPS8L3 (EPS8 signaling adaptor L3)
- FAM111A (FAM111 trypsin like peptidase A)
- FIG4 (FIG4 phosphoinositide 5-phosphatase)
- FRAS1 (Fraser extracellular matrix complex subunit 1)
- FREM2 (FRAS1 related extracellular matrix 2)
- GJB2 (gap junction protein beta 2)
- GJB6 (gap junction protein beta 6)
- GNPTAB (N-acetylglucosamine-1-phosphate transferase subunits alpha and beta)
- GRIP1 (glutamate receptor interacting protein 1)
- HBA1 (hemoglobin subunit alpha 1)
- HBA2 (hemoglobin subunit alpha 2)
- HDAC4 (histone deacetylase 4)
- HR (HR lysine demethylase and nuclear receptor corepressor)
- IL2RG (interleukin 2 receptor subunit gamma)
- IL7R (interleukin 7 receptor)
- IRX5 (iroquois homeobox 5)
- KDM6A (lysine demethylase 6A)
- KIFBP (kinesin family binding protein)
- KMT2D (lysine methyltransferase 2D)
- KRAS (KRas proto-oncogene, GTPase)
- KRT17 (keratin 17)
- KRT71 (keratin 71)
- KRT74 (keratin 74)
- KRT85 (keratin 85)
- LIG4 (DNA ligase 4)
- LIPH (lipase H)
- LIPN (lipase family member N)
- LMNA (lamin A/C)
- LPAR6 (lysophosphatidic acid receptor 6)
- MAP2K1 (mitogen-activated protein kinase kinase 1)
- MAP2K2 (mitogen-activated protein kinase kinase 2)
- MBTPS2 (membrane bound transcription factor peptidase, site 2)
- MEGF8 (multiple EGF like domains 8)
- MITF (melanocyte inducing transcription factor)
- NAA10 (N-alpha-acetyltransferase 10, NatA catalytic subunit)
- NECTIN1 (nectin cell adhesion molecule 1)
- NECTIN4 (nectin cell adhesion molecule 4)
- NF1 (neurofibromin 1)
- NIPAL4 (NIPA like domain containing 4)
- NSUN2 (NOP2/Sun RNA methyltransferase 2)
- OTX2 (orthodenticle homeobox 2)
- PCNT (pericentrin)
- PQBP1 (polyglutamine binding protein 1)
- PRRX1 (paired related homeobox 1)
- PTPN22 (protein tyrosine phosphatase non-receptor type 22)
- RAG1 (recombination activating 1)
- RAG2 (recombination activating 2)
- RIN2 (Ras and Rab interactor 2)
- RIPK4 (receptor interacting serine/threonine kinase 4)
- RMRP (RNA component of mitochondrial RNA processing endoribonuclease)
- RNU4ATAC (RNA, U4atac small nuclear)
- RPL21 (ribosomal protein L21)
- SAT1 (spermidine/spermine N1-acetyltransferase 1)
- SF3B4 (splicing factor 3b subunit 4)
- SHOC2 (SHOC2 leucine rich repeat scaffold protein)
- SNRPE (small nuclear ribonucleoprotein polypeptide E)
- SOS1 (SOS Ras/Rac guanine nucleotide exchange factor 1)
- SOX18 (SRY-box transcription factor 18)
- SPINK5 (serine peptidase inhibitor Kazal type 5)
- ST14 (ST14 transmembrane serine protease matriptase)
- TBX3 (T-box transcription factor 3)
- TGM1 (transglutaminase 1)
- TMCO1 (transmembrane and coiled-coil domains 1)
- TP63 (tumor protein p63)
- TRPS1 (transcriptional repressor GATA binding 1)
- TWIST2 (twist family bHLH transcription factor 2)
- UBE3B (ubiquitin protein ligase E3B)
- WNT10A (Wnt family member 10A)
- ZMPSTE24 (zinc metallopeptidase STE24)

Gene list: aplasia/hypoplasia of the eyebrow
Absence or underdevelopment of the eyebrow. (Human Phenotype Ontology, HP_0100840)
Link: http://compbio.charite.de/hpoweb/showterm?id=HP:0100840
